DOCK5 (Homo sapiens): relations recorded in MSigDB transcription factor motif sets

DOCK5 has its expression controlled by FOXF2; TCF3.